Organism: Mus musculus
Source: Alliance of Genome Resources curated wild-type expression
Aspect: anatomical structure

Genes expressed here (69):
- 9230110F11Rik (RIKEN cDNA 9230110F11 gene): (TS21, RNA in situ)
- Aldh1a2 (aldehyde dehydrogenase family 1, subfamily A2): (TS21, RNA in situ)
- Ascl1 (achaete-scute family bHLH transcription factor 1): (TS21, RNA in situ)
- Atp5mc1 (ATP synthase membrane subunit c locus 1): (TS21, RNA in situ)
- Cd2ap (CD2-associated protein): (TS21, RNA in situ)
- Cdh1 (cadherin 1): (TS21, immunohistochemistry) PMID:31883643; (TS21, immunohistochemistry) PMID:32562756; 2 more
- Chrm3 (cholinergic receptor, muscarinic 3, cardiac): (TS21, immunohistochemistry) PMID:22077972
- Col3a1 (collagen, type III, alpha 1): (TS21, RNA in situ)
- Ctnnb1 (catenin beta 1): (TS21, immunohistochemistry) PMID:25968320
- Cyp51 (cytochrome P450, family 51): (TS20, RNA in situ)
- Ddt (D-dopachrome tautomerase): (TS21, RNA in situ)
- Dsc3 (desmocollin 3): (TS21, RNA in situ)
- Dsg2 (desmoglein 2): (TS21, RNA in situ)
- Efnb2 (ephrin B2): (TS21, RNA in situ)
- Elk3 (ETS transcription factor ELK3): (TS21, RNA in situ)
- Entpd5 (ectonucleoside triphosphate diphosphohydrolase 5): (TS21, RNA in situ)
- Ets1 (Ets proto-oncogene 1, transcription factor): (TS21, RNA in situ)
- Etv4 (ets variant 4): (TS21, RNA in situ)
- Fgf10 (fibroblast growth factor 10): (TS21, RNA in situ)
- Foxa1 (forkhead box A1): (TS21, RNA in situ)
- Foxk1 (forkhead box K1): (TS21, RNA in situ)
- Fzd4 (frizzled class receptor 4): (TS21, RNA in situ)
- Gata2 (GATA binding protein 2): (TS20, RNA in situ) PMID:30916783; (TS20, immunohistochemistry) PMID:30916783; 1 more
- Gata3 (GATA binding protein 3): (TS21, immunohistochemistry) PMID:39798644
- Gfra1 (glial cell line derived neurotrophic factor family receptor alpha 1): (TS21, RNA in situ)
- Gopc (golgi associated PDZ and coiled-coil motif containing): (TS21, RNA in situ)
- Hoxa10 (homeobox A10): (TS21, RNA in situ)
- Hoxa13 (homeobox A13): (TS21, RNA in situ)
- Hoxb13 (homeobox B13): (TS21, RNA in situ)
- Id1 (inhibitor of DNA binding 1, HLH protein): (TS21, RNA in situ)
- Ide (insulin degrading enzyme): (TS21, RNA in situ)
- Igdcc3 (immunoglobulin superfamily, DCC subclass, member 3): (TS21, RNA in situ)
- Igfbp7 (insulin-like growth factor binding protein 7): (TS21, RNA in situ)
- Ints10 (integrator complex subunit 10): (TS20, RNA in situ)
- Klf4 (Kruppel-like transcription factor 4 (gut)): (TS21, immunohistochemistry) PMID:39798644
- Lef1 (lymphoid enhancer binding factor 1): (TS21, RNA in situ)
- Lgals3 (lectin, galactose binding, soluble 3): (TS21, immunohistochemistry) PMID:39798644
- Lgr5 (leucine rich repeat containing G protein coupled receptor 5): (TS21, RNA in situ)
- Mdk (midkine): (TS21, immunohistochemistry) PMID:19303107
- Meiob (meiosis specific with OB domains): (TS21, RNA in situ)
- Meis1 (Meis homeobox 1): (TS21, RNA in situ)
- Mir137 (microRNA 137): (TS20, RT-PCR) PMID:19470377; (TS21, RT-PCR) PMID:19470377
- Mir202 (microRNA 202): (TS21, RT-PCR) PMID:19470377; (TS20, RT-PCR) PMID:19470377
- Mir503 (microRNA 503): (TS21, RT-PCR) PMID:19470377; (TS20, RT-PCR) PMID:19470377
- Mir674 (microRNA 674): (TS20, RT-PCR) PMID:19470377; (TS21, RT-PCR) PMID:19470377
- Mir709 (microRNA 709): (TS20, RT-PCR) PMID:19470377; (TS21, RT-PCR) PMID:19470377
- Msx2 (msh homeobox 2): (TS21, RNA in situ)
- Mtap (methylthioadenosine phosphorylase): (TS20, RNA in situ)
- Nr3c1 (nuclear receptor subfamily 3, group C, member 1): (TS21, RNA in situ)
- Peg3 (paternally expressed 3): (TS21, RNA in situ)
- Ppp1r12a (protein phosphatase 1, regulatory subunit 12A): (TS21, immunohistochemistry) PMID:31883643
- Prickle2 (prickle planar cell polarity protein 2): (TS21, RNA in situ)
- Prrx1 (paired related homeobox 1): (TS21, RNA in situ)
- Rarb (retinoic acid receptor, beta): (TS21, RNA in situ)
- Rarg (retinoic acid receptor, gamma): (TS21, RNA in situ)
- Ret (ret proto-oncogene): (TS21, RNA in situ)
- Rhoa (ras homolog family member A): (TS20, RNA in situ)
- Robo2 (roundabout guidance receptor 2): (TS21, immunohistochemistry) PMID:32562756
- Sema5a (sema domain, seven thrombospondin repeats (type 1 and type 1-like), transmembrane domain (TM) and short cytoplasmic domain, (semaphorin) 5A): (TS21, RNA in situ)
- Shh (sonic hedgehog signaling molecule): (TS21, RNA in situ) PMID:17202190; (TS21, RNA in situ) PMID:21968101; 1 more
- Trp63 (transformation related protein 63): (TS20, immunohistochemistry) PMID:25968320; (TS21, immunohistochemistry) PMID:25968320; 1 more
- Ttr (transthyretin): (TS21, RNA in situ)
- Uchl1 (ubiquitin carboxy-terminal hydrolase L1): (TS20, immunohistochemistry)
- Upk3a (uroplakin 3A): (TS21, RNA in situ); (TS21, immunohistochemistry) PMID:25968320
- Vldlr (very low density lipoprotein receptor): (TS21, RNA in situ)
- Wnt4 (WNT family member 4): (TS20, RNA in situ) PMID:17452023; (TS21, RNA in situ)
- Wnt7a (WNT family member 7A): (TS21, RNA in situ)
- Wnt7b (WNT family member 7B): (TS21, RNA in situ)
- Zim1 (zinc finger, imprinted 1): (TS21, RNA in situ)

Structure: urothelium of primitive bladder
The urothelium of primitive bladder (upbl) (syn: epithelium of primitive bladder, epithelial layer of primitive bladder) (TS:19-TS:21) is the urothelial layer lining the lumen of the primitive bladder, comprised of a stratified epithelium of different epithelial cell types depending on stage, a subpopulation of which expresses Uroplakin. Derived from cloacal endoderm. At TS:19-TS:20 the upbl is comprised predominantly of P-0 cells and very few undifferentiated epithelial cells. At TS:21 the upbl is comprised of P-0 cells (usually on the luminal surface) and intermediate cells. Becomes the urothelium of bladder at TS:22.
Identifier: EMAPA:30873
Parent terms: is a epithelium of urogenital sinus; is a urothelium; part of primitive bladder
